# dextrin catabolic process

Organism: Rattus norvegicus
Source: Gene Ontology annotations
Aspect: biological process
Evidence codes: ISO sequence orthology

The chemical reactions and pathways resulting in the breakdown of dextrin.

Genes annotated directly (1):
- Mgam (maltase-glucoamylase): involved in, ISO

Identifier: GO:1901027
Synonyms: dextrin breakdown; dextrin catabolism; dextrin degradation
Parent terms: is a glucan catabolic process
